Phenotype: epithalamus
Species: Danio rerio
Database: ZFIN single-gene phenotypes, by affected structure or process
Description: Brain structure which is part of the diencephalon and consists of the dorsal and ventral nuclei of the habenula, and two dorsal outgrowths, the epiphysis and the saccus dorsalis. From Neuroanatomy of the Zebrafish Brain.
Identifier: ZFA:0000509
Parent terms: is a anatomical entity; is a multi-tissue structure; part of diencephalon
Child terms with annotated genes: habenula (29); pineal complex (34)
Aspect: zebrafish anatomy

Genes whose perturbation gives this phenotype (12):
- camk2g1 (calcium/calmodulin dependent protein kinase II gamma 1): (inverted) WT + MO1-camk2g1 ZDB-PUB-100719-59; (bilateral) WT + MO1-camk2g1 ZDB-PUB-100719-59; (aplastic) WT + MO1-camk2g1 ZDB-PUB-100719-59
- camk2b2 (calcium/calmodulin dependent protein kinase II beta 2): (aplastic) WT + MO2-camk2b2 ZDB-PUB-100719-59; (inverted) WT + MO2-camk2b2 ZDB-PUB-100719-59
- wls (Wnt ligand secretion mediator): (decreased distribution) wls<c186/c186> (AB) ZDB-PUB-150628-4
- myo1g (myosin IG): (dorsal side decreased amount) myo1g<nce18b/nce18b> ZDB-PUB-240804-1; (left/right pattern formation decreased process quality) myo1g<nce18b/nce18b> ZDB-PUB-240804-1
- spaw (southpaw): (determination of left/right symmetry disrupted) WT + MO1-spaw ZDB-PUB-090417-1
- myo1d (myosin 1D): (dorsal side spatial pattern) myo1d<nce16b/nce16b> ZDB-PUB-240804-1; (dorsal side decreased amount) myo1d<nce16b/nce16b> ZDB-PUB-240804-1
- tbxta (T-box transcription factor Ta): (determination of left/right symmetry disrupted) WT + MO1-tbxta ZDB-PUB-090417-1
- smo (smoothened, frizzled class receptor): (absent) smo<hi229Tg/hi229Tg> ZDB-PUB-160709-12
- axin1 (axin 1): (right side mislocalised) axin1<tm213/tm213> ZDB-PUB-070813-9
- bsx (brain specific homeobox): (lacks all parts of type epiphysis) bsx<m1376/m1376> (AB/TL) ZDB-PUB-220308-6
- camk2a (calcium/calmodulin dependent protein kinase II alpha): (inverted) WT + MO2-camk2a ZDB-PUB-100719-59; (aplastic) WT + MO2-camk2a ZDB-PUB-100719-59
- pax6a (paired box 6a): (absent) WT + MO5-pax6a ZDB-PUB-160709-12

Further genes annotated to more specific terms (46):
bmp2a, camk1gb, cdh2, cdx1b, cep131, cep70, cfap53, cirop, daam1a, dkc1, dnaaf4, fbxo5, fgf22, fgf8a, hrh3, ift54, kctd12.2, kiss1, med12, mib1, ndr1, nomo, noto, npc2.1, nr2e3,
nrp1a, otx5, parapinopsina, pax2a, pitx2, pla2g6, ppm1e, sec61a1a, sema3d, slbp, smad1, smad5, sox1a, sox2, tbx2b, tcf7l2, tdgf1, tph2, ttll3, ulk2, wif1
